Set: HP_ABNORMAL_CIRCULATING_SUGAR_ALCOHOL_CONCENTRATION
Species: Homo sapiens
Database: MSigDB 2026.2.Hs, Human Phenotype Ontology
Description: Abnormal circulating sugar alcohol concentration. A deviation from the normal concentration of a sugar alcohol in the blood circulation. []
Exact source: HP:0020349

Members (5):
- TKT (transketolase)
- GALT (galactose-1-phosphate uridylyltransferase)
- RPIA (ribose 5-phosphate isomerase A)
- GALK1 (galactokinase 1)
- SORD (sorbitol dehydrogenase)
